Gene list: Bone marrow_CT2_Megakaryocyte
Species: Homo sapiens
Database: Harmonizome dataset HuBMAP ASCT+B Annotations
Link: http://purl.obolibrary.org/obo/CL_0000556
Set type: cell type
Association: gene-cell type associations from curated genetic association studies
Measurement: association by various assays and literature curation

Genes (9):
- ITGA2B (integrin subunit alpha 2b)
- ITGB3 (integrin subunit beta 3)
- GP9 (glycoprotein IX platelet)
- CLEC1B (C-type lectin domain family 1 member B)
- LAT (linker for activation of T cells)
- FCGR2C (Fc gamma receptor IIc (gene/pseudogene))
- PPBP (pro-platelet basic protein)
- PF4 (platelet factor 4)
- CAVIN2 (caveolae associated protein 2)
